Organism: Candidozyma auris
Source: Gene Ontology annotations
Aspect: cellular component
Evidence codes: IEA electronic annotation

Genes annotated directly (2):
- B9J08_000469: part of, IEA
- CJI97_000469: part of, IEA

GO term: oxoglutarate dehydrogenase complex
A multi-enzyme complex that catalyzes the oxidative decarboxylation of alpha-ketoglutarate (also known as 2-oxoglutarate) to form succinyl-CoA. The complex comprises multiple copies of three enzymes referred to as E1, E2 and E3: oxoglutarate dehydrogenase (lipoamide) (E1), dihydrolipoamide S-succinyltransferase (E2) and dihydrolipoamide dehydrogenase (E3). Additional proteins may also be present.
Identifier: GO:0045252
Synonyms: alpha-ketoglutarate dehydrogenase complex; dihydrolipoamide S-succinyltransferase complex; KGDHC
Parent terms: is a tricarboxylic acid cycle heteromeric enzyme complex; is a alpha-ketoacid dehydrogenase complex; is a transferase complex
